Transcription factor: ZNF416 (zinc finger protein 416)
Species: Homo sapiens
Database: ChEA3 tissue library, all tissues
Content: genes co-expressed with the factor in samples of this tissue

Co-expressed genes (300):
PLGRKT, ABHD17AP1, RTCB, BOP1, ACY3, ATP6V1E2, NCAPH2, MTHFD1L, TUBGCP3, ERO1A, ASIC4, MTO1, BCL7B, SMIM2, SPATA7, GABRA5, KRT18P26, SLU7, ZNF707, PREB, MAGEA12, RP11-142L4.3, GNGT2, TRBV2, SYTL4,
FOXA3, OIP5, SLC41A3, AZIN2, FNDC11, RGR, AC090505.5, GPN2, FICD, OTULINL, KRT18P68, CXADRP1, KRT18P3, IL17B, GDF2, SOX15, RP11-119D9.4, RP11-347H15.3, RP11-39E3.4, HYLS1, RP11-109P14.8, FAM184A, ATG13, FAM181A, HAUS6,
LLNLR-285B5.1, PKMP2, KRT8P45, ZNF35, RP11-927P21.9, RP11-379K17.5, ACTL8, SNAI2, HSF2BP, CBS, GALNT14, TOMM34, PABPN1L, CH17-232I21.1, CDK7, GDF9, RIOX1, OOEP, KRT18P14, KRT18P23, NLRP4, SOX14, NLRP9, TUBB8P7, FEN1P1,
ZP4, GPT, KRT18P38, PUS7, FOXR1, NLRP13, NRBF2P4, HMGN2P6, RETSAT, NRBF2, KPNA7, HINT1P1, JADE2, AFG2B, TUBB7P, TUBBP5, APBB3, CXXC1, PAIP1, HDGFL1, ZAR1L, GTF3C5, DPPA5, KRT18P35, ZNF101,
ZNF134, SNRPGP3, RP11-195F19.29, ACCSL, MAGEA1, CCDC22, ZSCAN20, NLRP11, BOD1, DPPA3, TUBB8, KCNS3, C11orf71, H1-8, UCN2, KRT18P10, RP11-90D4.4, PSMD8P1, RP11-9L18.2, KHDC3L, EBLN1, CFAP58, C11orf40, LRRC14, FIGLA,
TUBB8B, ZP1, DEPTOR, HNRNPA1P19, POGLUT2, TUBB8P4, UNG, KRT17P1, ZSWIM3, ZAR1, SLC29A2, TRAV25, TMEM169, RP11-761B3.1, MKRN6P, EZHIP, ZNF840P, ZP2, RP1-179P9.3, TECTA, GEMIN5, DNAAF2, OR8G5, KRT18P1, RP11-963H1.1,
DMRTB1, GTF2A1L, WEE2, PRR35, CMAHP, REC114, PABPC1L2A, CCNB3, KRT18P11, DUXA, TMED3, TPRXL, BCL2L10, TRIM77, AURKC, HNRNPA1P8, RAB39B, RP3-454G6.2, EOLA2, RP4-764D2.1, DDX49, SOHLH2, HNRNPA1P18, MOB3C, HASPIN,
ZNF768, PROSER1, IPO8, NLRP5, IPO7P2, CLMB, HIPK4, YWHAQ, SLBP, AFG1L, RP5-1132H15.3, RBM15, RP1-253B10.1, NRBF2P3, AHCYP2, PCP4L1, TUBB8P9, TUBB8P10, SLC6A5, HAUS6P3, PLD2, AMPD2, ASB9, ASS1P11, DNMT1,
DLX4, OOSP2, RP11-73M18.2, PRMT2IP, ZNF614, TRAJ49, ZNF155, OR51Q1, TMEM187, HMGN4, HPGDS, SCARB2, CCT5P1, FAM114A2, UNKL, CTAGE14P, CXCR6, RP11-114H24.4, RP13-582O9.6, P4HB, PSMD3, DTNB, ELP3, FEZ1, NRBF2P5,
PADI6, PPARG, ABHD17AP3, ZNF574, MRPL44, ZP3, ADPRM, PKD1L3, ZBTB26, TRAJ33, HSPD1P8, KHDC1L, RP11-728K20.1, DPRX, GHSR, CTD-2290P7.1, MRFAP1L1, ARL4AP1, CNBD1, OTX2, TMCO6, HCRTR2, AKIRIN2, TAFAZZIN, PRTFDC1,
RNF34, PLEK2, GPR39, SNRPCP10, RP11-88I21.1, NCAPD2P1, RIOX2, TOX2, TLE6, PPP1R26P4, BTG4, TPM3P8, HNRNPC, RIIAD1, ZNF408, MBD3L2, PREP, TPRG1, ZNF890P, CHTOP, RP11-156P1.2, AC016734.2, PPRC1, FAM220A, KLHL11,
EIF5P1, HACL1, RASL11B, ARGFX, KLHL7, ZMAT5, GPANK1, KRT18P16, ARMC2, SAMD10, RP11-92C4.4, EIF4E1B, LY6K, NAA11, ADAD1, DPPA3P2, ZPBP, RP11-262H14.5, RHEBP2, ARB2BP, SUCLG2P2, STK33P1, IFRD2, ZSCAN5B, UNC5D
